Phoma sp. MF5453: curated Gene Ontology annotations
Source: UniProt-GOA
Evidence codes: ISS sequence or structural similarity

plasma membrane (cellular component, GO:0005886)
- L1 (Polarized growth protein L1): located in, ISS

squalene synthase [NAD(P)H] activity (molecular function, GO:0051996)
- R6 (Squalene synthase R6): enables, ISS
